ZNF354A (zinc finger protein 354A)
Homo sapiens, ChEA3 tissue library, fibroblast

Content: genes co-expressed with the factor in samples of this tissue

Co-expressed genes (300):
CTD-3057O21.1, AGGF1P6, RP1-102E24.6, ZNF700, GS1-388B5.1, GCA, CLHC1, DRICH1, CCDC32, C3orf52, JTBP1, GJC2, SNRPE, RMDN2, STMN1P1, RP1-121G13.3, METTL5, H2AZP6, LYPLAL1, SSB, ANO7, PTGES3, IFT43, PFN2, HMGN3P1,
NUDT15, SNRPGP14, ZMYM5, EIF1B, PPA2, PSMA3, CCSER2, HMGN1P8, AC007881.4, RP11-693J15.3, MRPS33P2, PSMA4, PYURF, HNRNPH1, BBS4, AC010412.1, AC022405.1, GORAB, TIMM17BP1, DNAAF2, OR2A20P, UBE2D3, SRP9, CCDC90B, TCEAL8,
PPA1, CMC1, ZCRB1, ANKRD36B, ZNF136, RPF1, GNG5, DPY30, UBLCP1, CYP2AB1P, STRAP, ARF4, AK6, CALM2, SAMD15, FANCL, VBP1, NDUFAF4, CD164, GPR15, MCTP1, MORF4L2, CHMP5, VN1R46P, TMEM128,
CNBP, PDCD5, HNRNPH2, NME7, SRRD, ZFAND6, UBE2D1, GNAT2, METAP2, RAP1B, ZNF32, RAB18, EEF1E1, AP3S1, PPP2R5E, ZNF182, EEF1AKMT2, MFSD1P1, NAA16, RAB1A, ATP5MK, COX6A1P3, KRT18P39, H2AZ1, PRR4,
TMEM263, THAP2, PSMD14, TCEA1, CAPZA2, CCDC28A, PCMTD1P1, RCOR3, SYPL1, ANKRD55, SUB1, WDR5B, PAX9, SLU7, TRIM2, HSPE1-MOB4, COX11, RPL23AP78, SDCBP, PAIP2, ARMC10P1, RP11-687F6.4, N4BP2L2, PIGF, BCAS2,
GTF2A2, ATP23, COPS2, BZW1, COG5, ARF4P4, ARPP19, AL590762.6, RP11-88H1.1, MRPL9, KYAT3, PSMG1, TMEM126B, OSTC, SELENOF, TMEM230, TMEM167A, DNAJC28, YWHAQ, GNG11, DTNA, YWHAZ, SSBP1, GPSM2, WTAP,
KRT18P37, RP11-292K15.2, RP11-460N11.2, VAMP7, SMN2, ISCA1P1, PSMA1, RP11-144C15.2, NDUFB3, C1orf56, CYRIB, CNN3, MED28P3, VPS26A, TRIQK, RPS23P9, RP11-161H23.8, DPM1, PDCD10, ALKBH3, UCHL5, AC079305.5, STMN1, ALG6, SLC35A1,
PRDX3, FAIM, PPIL3, RP11-12J10.3, MTIF3, ATP6V1D, IQCK, CCDC66, SMIM43, DNTTIP2, RAB2A, MARCHF10, CIAO2A, ORMDL1, NF1P10, ZDHHC21, RP11-182J1.14, CTD-2021K4.1, TMEM14C, XPA, SNX3, LSM5, MRPL32, NFYB, CDC14A,
MORN2, CWC27, NDUFC2, PPP2R3C, MRPS18C, GNG10, PPIAP21, NDUFAB1, GTF3C6, SUMO1, TAF9, TBP, EMC2, ABITRAM, SMARCAD1, RP11-606M12.1, RP11-741G21.1, HDAC2, KRT10, CHORDC1, ZNF260, MRPL15, PAIP1, NOL8, EIF3M,
AC006499.3, IFNGR1, RP11-480G7.2, TRIAP1, AC093106.6, AC109829.2, VWA3B, PTMAP4, SF3B6, TXNP2, ZNF480, SCFD1, SMIM15, KRT18P10, GINM1, RP11-376N17.4, RP1-27O5.3, UNC50, TMSB15A, WDR43, ZRANB2, IMPACT, BTF3L4, MRPS28, AMZ2,
ARL4A, RP11-693N9.2, PHYH, NDUFB4P6, COLQ, TFPI, MOB4, RP11-613H2.2, DCAF13, ACTR6, TAF7, CARNMT1, RWDD3, GLRX2, ITGB3BP, SH3BGRL, SMAP1, ASF1A, ZCCHC7, TXNL4B, POLR2K, RPP40, MCTS1, PIBF1, COPS4,
MTCP1, PTS, NEIL2, TFG, BET1, RWDD4P2, ARPC5, RRP9, CCDC112, SLC38A6, LRRC66, CCNG1, RAD17, GPBP1, ABRACL, ZW10, ABCE1, OR2A9P, RNFT1, OMG, COX16, NDUFC1, TMCO1, RAB5A, ATG3
